Gene set: E(WBbt:0004804)
Species: Caenorhabditis elegans
Database: WormEnrichr library Anatomic Associations WormBase 2018
Set type: genes associated with an anatomical structure

Genes (29):
- hlh-29 (BHLH domain-containing protein)
- hlh-28 (BHLH domain-containing protein)
- med-1 (GATA-type domain-containing protein)
- med-2 (GATA-type domain-containing protein)
- sdz-26 (SKN-1 Dependent Zygotic transcript)
- mes-3 (Polycomb protein mes-3)
- plp-1 (Transcriptional activator plp-1)
- ftt-2 (14-3-3 domain-containing protein;14-3-3-like protein 2)
- nhr-2 (Nuclear hormone receptor family member nhr-2)
- F53H8.3 (Major facilitator superfamily (MFS) profile domain-containing protein)
- end-3 (GATA-type domain-containing protein)
- sdz-36 (SKN-1 Dependent Zygotic transcript)
- nit-1 (CN hydrolase domain-containing protein)
- sdz-4 (F-box domain-containing protein)
- gid-2 (RING-Gid-type domain-containing protein)
- lit-1 (Serine/threonine kinase NLK)
- sem-2 (Transcription factor sem-2)
- inx-3 (Innexin-3)
- scc-1 (Sister chromatid cohesion protein 1)
- sdz-33 (F-box associated domain-containing protein sdz-33)
- mes-1 (Protein mes-1)
- wrm-1 (Armadillo repeat-containing protein wrm-1)
- sdz-1 (Skn-1 dependent zygotic transcript 1 protein)
- sdz-31 (SKN-1 Dependent Zygotic transcript)
- sun-1 (Sun domain-containing protein 1)
- mrg-1 (Mortality factor related protein 1)
- end-1 (GATA-type domain-containing protein)
- wee-1.1 (Membrane-associated tyrosine- and threonine-specific cdc2-inhibitory kinase wee-1.1)
- sdz-23 (EGF-like domain-containing protein)
